Lestaurtinib
Homo sapiens, KEA3, KinomeScan library

Content: kinases bound by a drug in KINOMEscan assays

Kinases bound (68):
- AAK1 (AP2 associated kinase 1)
- AURKC (aurora kinase C)
- CAMK2A (calcium/calmodulin dependent protein kinase II alpha)
- CDKL5 (cyclin dependent kinase like 5)
- CHEK1 (checkpoint kinase 1)
- CHUK (component of inhibitor of nuclear factor kappa B kinase complex)
- CLK1 (CDC like kinase 1)
- CLK4 (CDC like kinase 4)
- DSTYK (dual serine/threonine and tyrosine protein kinase)
- EGFR (epidermal growth factor receptor)
- EIF2AK4 (eukaryotic translation initiation factor 2 alpha kinase 4)
- ERN1 (endoplasmic reticulum to nucleus signaling 1)
- FLT3 (fms related receptor tyrosine kinase 3)
- GAK (cyclin G associated kinase)
- GRK7 (G protein-coupled receptor kinase 7)
- IRAK1 (interleukin 1 receptor associated kinase 1)
- IRAK4 (interleukin 1 receptor associated kinase 4)
- JAK1 (Janus kinase 1)
- JAK2 (Janus kinase 2)
- JAK3 (Janus kinase 3)
- KCC2D
- KIT (KIT proto-oncogene, receptor tyrosine kinase)
- KPCD2
- KPCD3
- LATS2 (large tumor suppressor kinase 2)
- LRRK2 (leucine rich repeat kinase 2)
- M3K2
- MAP3K15 (mitogen-activated protein kinase kinase kinase 15)
- MAP3K19 (mitogen-activated protein kinase kinase kinase 19)
- MAP3K3 (mitogen-activated protein kinase kinase kinase 3)
- MAP3K7 (mitogen-activated protein kinase kinase kinase 7)
- MAP3K9 (mitogen-activated protein kinase kinase kinase 9)
- MAP4K2 (mitogen-activated protein kinase kinase kinase kinase 2)
- MAPK15 (mitogen-activated protein kinase 15)
- MINK1 (misshapen like kinase 1)
- MKNK2 (MAPK interacting serine/threonine kinase 2)
- MP2K1
- MP2K2
- MP2K3
- MP2K4
- MP2K5
- MST1 (macrophage stimulating 1)
- NTRK1 (neurotrophic receptor tyrosine kinase 1)
- NUAK1 (NUAK family kinase 1)
- NUAK2 (NUAK family kinase 2)
- PAK6 (p21 (RAC1) activated kinase 6)
- PDPK1 (3-phosphoinositide dependent protein kinase 1)
- PFCDPK1
- PHKG1 (phosphorylase kinase catalytic subunit gamma 1)
- PHKG2 (phosphorylase kinase catalytic subunit gamma 2)
- PKN1 (protein kinase N1)
- PKN2 (protein kinase N2)
- PLK4 (polo like kinase 4)
- RET (ret proto-oncogene)
- RIOK1 (RIO kinase 1)
- RIOK3 (RIO kinase 3)
- SGK3 (serum/glucocorticoid regulated kinase family member 3)
- SRPK1 (SRSF protein kinase 1)
- STK10 (serine/threonine kinase 10)
- STK17A (serine/threonine kinase 17a)
- STK17B (serine/threonine kinase 17b)
- STK3 (serine/threonine kinase 3)
- SYK (spleen associated tyrosine kinase)
- TNIK (TRAF2 and NCK interacting kinase)
- TNK1 (tyrosine kinase non receptor 1)
- TNK2 (tyrosine kinase non receptor 2)
- TTK (TTK protein kinase)
- ULK3 (unc-51 like kinase 3)
